Organism: Caenorhabditis elegans
Source: Gene Ontology annotations
Aspect: molecular function
Evidence codes: IBA biological aspect of ancestor

Genes annotated directly (2):
- elks-1 (ELKS/RAB6-interacting/CAST family member 2): enables, IBA
- unc-10 (Rab-3-interacting molecule unc-10): enables, IBA

GO term: structural constituent of presynaptic active zone
The action of a molecule that contributes to the structural integrity of a presynaptic active zone.
Identifier: GO:0098882
Synonyms: structural constituent of active zone
Parent terms: is a structural constituent of synapse
